Organism: Drosophila melanogaster
Source: Gene Ontology annotations
Aspect: biological process
Evidence codes: ISS sequence or structural similarity; NAS non-traceable author statement

Genes annotated directly (2):
- cry (cryptochrome): involved in, ISS PMID:10233998
- Rh5 (Rhodopsin 5): involved in, NAS PMID:10508742

GO term: UV-A, blue light phototransduction
The sequence of reactions within a cell required to convert absorbed photons from UV-A or blue light into a molecular signal; the UV-A, blue light range is defined as having a wavelength within the range of 315 to 400 nm.
Identifier: GO:0009588
Parent terms: is a phototransduction
